Gene set: MP_ABNORMAL_THYMUS_WEIGHT
Species: Mus musculus
Database: MSigDB 2026.2.Mm, Mammalian Phenotype Ontology
Description: anomaly in the average weight of the primary lymphoid organ that is required for maturation of T cells
Exact source: MP:0004954

Members (56):
Mc2r, Slc25a46, Bad, Ttc7, Gadd45a, Thap4, Zfp521, Aff1, Cdkn2a, Esr1, Bok, Col10a1, Tmem248, Slc22a6, Tnfsf11, Ttc9, Eef1a2, Trp53, Cyp1a1, Kat6a, Jak3, Cdkn1b, Il10, Ppp3cb, Lig4,
E2f1, Brca2, Kiss1r, Dnajc11, Fas, Wwox, Bag3, Pfdn1, Rorc, Ryr2, Tsc22d3, Mdm2, Hr, Phc1, Braf, Atr, Ppargc1a, Usp17lc, Selenbp1, Whrn, Rassf2, Ets1, Cxcr2, Dad1, Il7,
Vdr, Gprc6a, Dclre1c, Rps27l, Wipf1, Cyp11b1
